ANPR-A receptor complex
Homo sapiens, Gene Ontology annotations

A receptor complex composed of two ANPR-A molecules and expressed in the heart atrium in mammals; it plays a major role in the regulation of blood pressure and salt-fluid volume homeostasis. Binding of the ligand AMP in response to atrial distension (high blood volume) leads to guanylate cyclase activity of the ANPR-A receptor complex, thereby elevating intracellular cGMP levels. The end result is a reduction in blood volume and, therefore, a reduction in cardiac output and systemic blood pressure.

Identifier: GO:1990620
Parent terms: is a signaling receptor complex
Aspect: cellular component
Evidence codes: IEA electronic annotation

Genes annotated directly (1):
- NPR1 (natriuretic peptide receptor 1): part of, IEA
